GOBP_POSITIVE_REGULATION_OF_INTERLEUKIN_6_PRODUCTION
Homo sapiens, MSigDB 2026.2.Hs, GO biological process

positive regulation of interleukin-6 production

Exact source: GO:0032755

Members (90):
C1QTNF4, F2R, IL1RAP, TLR9, NLRP10, IL6, IL1A, AGER, TIRAP, XBP1, IFNG, AIF1, IFIH1, HMGB1, CLEC7A, RIGI, SPHK2, PYCARD, TYROBP, WNT5A, TNF, STAT3, MIR144, ISL1, LAPTM5,
IL17D, DHX9, NOS2, LGALS9, MIR657, HYAL2, CARD9, RAB7B, TLR6, TNFSF4, AKIRIN2, SYK, LILRA2, RIPK2, POU2AF1, POU2F2, IL1B, NOD2, MAPK13, LEP, SETD4, TRPV4, UCN, CYBA, TWIST1,
PLCG2, MIR92A1, SELENOK, MAVS, IL17RA, IL17A, EREG, TLR3, SCIMP, TLR2, LBP, IL17F, ARID5A, LILRB2, BSG, CD74, DEFB124, APP, MYD88, TGFB1, SIGLEC16, DHX35, BCL10, TSLP, TLR8,
LPL, LILRA5, IL6R, BTK, IL17RC, TLR1, TLR4, F2RL1, INAVA, HSPD1, TLR7, IL33, ARHGEF2, IL16, RELA
